Organism: Rattus norvegicus
Source: Rat Genome Database disease ontology annotations
Evidence codes: ISO sequence orthology

Genes annotated directly (1):
- Tafazzin (tafazzin, phospholipid-lysophospholipid transacylase): ISO from ClinVar PMID:25741868

Further genes annotated to more specific terms (47):
Tab2, Dmd, Ywhae, Lama4, Mipep, Ryr2, Ctnna3, Scn5a, Tbx20, Chd4, Pdgfrb, Myh7b, Raf1, Pkp2, Tbx19, Tmem43, Mib1, Alpk3, Myh7, Nexn, Slc39a8, Afg2a, Ttn, Mybpc3, Tnnc1,
Myh6, Cbl, Des, Tnnt2, Vcl, Ankrd1, Prdm16, Dsg2, Actn2, Nr2c2, Ldb3, Lamp2, Mylk2, Dsc2, Lmna, Jph2, Jup, Eya4, Hcn4, Rbm20, Tpm1, Dsp

Disease: endocardial fibroelastosis
An endocardium disease that is characterized by a thickening of the inmost lining of the heart chambers due to an increase in the amount of supporting connective tissue and elastic fibers.
Identifier: DOID:12929
Synonyms: elastomyofibrosis; endocardial fibroelastoses; endomyocardial fibroelastosis
Parent terms: is a cardiomyopathy; is a endocardium disease
Child terms with annotated genes: Isolated Noncompaction of the Ventricular Myocardium (48)
